negative regulation of neuroblast proliferation
Macaca mulatta, Gene Ontology annotations

Any process that stops, prevents, or reduces the frequency, rate or extent of the proliferation of neuroblasts.

Identifier: GO:0007406
Synonyms: down regulation of neuroblast proliferation; down-regulation of neuroblast proliferation; downregulation of neuroblast proliferation; suppression of neuroblast proliferation
Parent terms: is a negative regulation of neurogenesis; is a regulation of neuroblast proliferation; is a negative regulation of neural precursor cell proliferation
Regulates: negatively regulates neuroblast proliferation
Aspect: biological process
Evidence codes: IEA electronic annotation

Genes annotated directly (1):
- PTN (pleiotrophin): involved in, IEA
